LMO2
Homo sapiens, Enrichr library Transcription Factor PPIs

Set type: proteins that physically interact with the named protein or belong to its complex

Genes (43):
HNRNPM, NHLH1, RELA, STIP1, SP1, MAPRE2, MAPRE3, TLX3, EHMT2, NCAPH2, KDM5B, SSBP2, ELF2, DAZAP2, AXIN1, BEX2, KIF3B, GATA3, TAL1, SMAD2, TCF3, FLI1, CORO1A, ERBIN, RLIM,
AFDN, GATA2, RBBP8, RB1, LDB1, CDC25A, CORO1C, TAL2, LDB2, ERG, KDM5A, CTBP1, ISL1, UBC, STAT1, CDC5L, GATA1, LYL1
